negative regulation of cellular biosynthetic process (GO:0031327)
Homo sapiens, miEAA, GO Annotations mature

microRNAs (2):
hsa-miR-506-3p, hsa-miR-520c-3p
